PYCR2 (Homo sapiens): relations recorded in curated interaction databases

PYCR2 interacts with AARS2 (BioGRID) [PMID 34079125]; ACAD9 (BioGRID) [PMID 32877691]; AHNAK (IntAct/BioGRID) [PMID 28514442]; AHNAK2 (IntAct/BioGRID) [PMID 26186194, 28514442, 33961781]; AIFM1 (IntAct/BioGRID) [PMID 29568061]; ANAPC16 (BioGRID) [PMID 35271311]; ANAPC2 (BioGRID) [PMID 35271311]; ANAPC4 (BioGRID) [PMID 35271311]; APP (BioGRID) [PMID 21832049]; ARHGEF15 (BioGRID) [PMID 32203420]; AUH (BioGRID) [PMID 32877691]; AURKAIP1 (IntAct/BioGRID) [PMID 29568061]; AURKB (IntAct/BioGRID) [PMID 32707033]; BAP1 (BioGRID) [PMID 35446349]; BCL2L14 (IntAct/BioGRID) [PMID 30833792]; BCR (IntAct/BioGRID) [PMID 32707033]; BIRC3 (BioGRID) [PMID 30948266]; C1QBP (BioGRID) [PMID 32877691]; C8orf82 (BioGRID) [PMID 32877691]; CCDC90B (BioGRID) [PMID 32877691]; CCNF (BioGRID) [PMID 36114006]; CDC16 (IntAct/BioGRID) [PMID 26496610, 35271311]; CDC23 (IntAct/BioGRID) [PMID 26496610, 35271311]; CDC27 (BioGRID) [PMID 35271311]; CEP162 (IntAct/BioGRID) [PMID 26638075].
PYCR2 interacts with CFTR (IntAct) [PMID 36012204]; CHCHD1 (BioGRID) [PMID 32877691]; CHD3 (BioGRID) [PMID 28977666]; CIC (IntAct/BioGRID/HPRD) [PMID 16713569]; CLPP (BioGRID) [PMID 31056398, 31536960, 32628020]; CLTA (BioGRID) [PMID 35271311]; COL11A1 (BioGRID) [PMID 31536960]; COX14 (IntAct/BioGRID) [PMID 29568061]; COX15 (BioGRID) [PMID 32877691]; COX4I1 (IntAct/BioGRID) [PMID 29568061, 34079125]; COX8A (BioGRID) [PMID 34079125]; CRYZ (BioGRID) [PMID 32877691]; CS (BioGRID) [PMID 32877691, 34079125]; CSNK2A2 (BioGRID) [PMID 35271311]; CUL3 (IntAct/BioGRID) [PMID 21145461]; DDX28 (BioGRID) [PMID 32877691]; DDX3X (BioGRID) [PMID 29395067]; DHX30 (BioGRID) [PMID 32877691]; DLD (IntAct/BioGRID) [PMID 29128334]; DLST (IntAct/BioGRID) [PMID 29128334]; DNAJA3 (BioGRID) [PMID 33957083]; DNAJC15 (BioGRID) [PMID 33957083]; DNAJC19 (BioGRID) [PMID 33957083]; DNAJC28 (BioGRID) [PMID 33957083]; DNAJC30 (BioGRID) [PMID 33957083].
PYCR2 interacts with DNAJC4 (BioGRID) [PMID 33957083]; DNAJC7 (BioGRID) [PMID 33957083]; DOCK3 (BioGRID) [PMID 32203420]; DUSP14 (IntAct/BioGRID) [PMID 27880917, 28675297]; EGFR (BioGRID) [PMID 24797263]; EIF4G2 (BioGRID) [PMID 33961781]; EP300 (BioGRID) [PMID 33742100]; EPHA8 (IntAct/BioGRID) [PMID 35384245]; ESR2 (BioGRID) [PMID 29509190]; EXD2 (BioGRID) [PMID 32877691]; EZH2 (BioGRID) [PMID 36517590]; FASTKD2 (BioGRID) [PMID 32877691]; FASTKD3 (IntAct/BioGRID) [PMID 20869947, 32877691]; FASTKD5 (BioGRID) [PMID 32877691]; FBXW7 (BioGRID) [PMID 33658012]; FGFR3 (IntAct/BioGRID) [PMID 35384245]; FHIP1B (IntAct) [PMID 34882091]; FHIP2B (IntAct) [PMID 34882091]; FKBPL (IntAct) [PMID 25036637]; FXR1 (IntAct/BioGRID) [PMID 21653829]; FXR2 (IntAct/BioGRID) [PMID 21653829]; G3BP1 (IntAct) [PMID 34901782]; GATA4 (BioGRID) [PMID 35182466]; GATD3 (BioGRID) [PMID 32877691]; GFM1 (BioGRID) [PMID 32877691].
PYCR2 interacts with GFM2 (BioGRID) [PMID 32877691]; GRSF1 (BioGRID) [PMID 29395067, 32877691]; H2BC21 (BioGRID) [PMID 35271311]; HINT2 (BioGRID) [PMID 32877691]; HMGA1 (BioGRID) [PMID 35271311]; HNRNPH1 (BioGRID) [PMID 35271311]; HSCB (IntAct/BioGRID) [PMID 28380382, 33957083]; HSPA1A (BioGRID) [PMID 33957083]; HSPA1B (BioGRID) [PMID 33957083]; HSPA4 (BioGRID) [PMID 31536960]; HSPA7 (BioGRID) [PMID 33957083]; HSPA9 (BioGRID) [PMID 33957083]; HSPD1 (IntAct/BioGRID) [PMID 29568061]; HTRA2 (IntAct/BioGRID) [PMID 31617661]; HULC (BioGRID) [PMID 32572027]; IMMP1L (IntAct/BioGRID) [PMID 31617661]; IMMP2L (IntAct/BioGRID) [PMID 31617661]; IRF2 (IntAct/BioGRID) [PMID 30833792]; KCND3 (BioGRID) [PMID 17725712]; KIF23 (BioGRID) [PMID 31586073]; L1TD1 (IntAct) [PMID 25702638]; LMTK2 (IntAct/BioGRID) [PMID 35384245]; LMTK3 (IntAct/BioGRID) [PMID 35384245]; LONP1 (BioGRID) [PMID 32877691]; LRPPRC (BioGRID) [PMID 32877691].
PYCR2 interacts with LRRK2 (IntAct) [PMID 31046837]; LTK (IntAct/BioGRID) [PMID 35384245]; MAX (BIND) [PMID 12808131]; MCC (IntAct) [PMID 17353931]; MCU (BioGRID) [PMID 32877691]; MCUB (BioGRID) [PMID 32877691]; MCUR1 (BioGRID) [PMID 32877691]; MDC1 (BioGRID) [PMID 22990118]; MDH2 (BioGRID) [PMID 32877691]; ME2 (BioGRID) [PMID 31536960]; METTL15 (BioGRID) [PMID 32877691]; METTL17 (BioGRID) [PMID 32877691]; MFSD4A (BioGRID) [PMID 33961781]; MGST3 (IntAct) [PMID 29568061]; MRM1 (BioGRID) [PMID 29568061]; MRPL11 (BioGRID) [PMID 32877691]; MRPL58 (IntAct/BioGRID) [PMID 20186120, 32877691]; MRPS12 (BioGRID) [PMID 32877691]; MRPS26 (BioGRID) [PMID 32877691]; MRRF (BioGRID) [PMID 32877691]; MTERF3 (BioGRID) [PMID 32877691]; MTFMT (BioGRID) [PMID 32877691]; MTG2 (BioGRID) [PMID 32877691]; MTIF2 (BioGRID) [PMID 32877691]; MTIF3 (BioGRID) [PMID 32877691].
PYCR2 interacts with MTNAP1 (BioGRID) [PMID 32877691]; MTRES1 (BioGRID) [PMID 32877691]; MTRF1 (BioGRID) [PMID 32877691]; MTRF1L (BioGRID) [PMID 32877691]; MTRFR (BioGRID) [PMID 32877691]; MYC (BIND/BioGRID) [PMID 12808131, 29467282]; MYO18A (IntAct/BioGRID) [PMID 26186194, 28514442, 33961781]; MYO1F (IntAct/BioGRID) [PMID 26186194, 28514442]; NF2 (BioGRID) [PMID 26549023]; NGRN (BioGRID) [PMID 32877691]; NMRAL1 (BioGRID) [PMID 31796584]; NPLOC4 (BioGRID) [PMID 26389662]; NR3C1 (BioGRID) [PMID 31182584]; NT5C3A (IntAct/BioGRID) [PMID 30833792]; NTRK1 (BioGRID) [PMID 25921289]; NUCKS1 (BioGRID) [PMID 35271311]; NUDT5 (IntAct/BioGRID) [PMID 26186194, 28514442, 33961781]; OTC (BioGRID) [PMID 32877691]; PAICS (BioGRID) [PMID 31536960]; PARL (IntAct/BioGRID) [PMID 31617661]; PCCB (BioGRID) [PMID 33961781]; PDHA1 (IntAct/BioGRID) [PMID 29128334, 34079125]; PDK1 (IntAct/BioGRID) [PMID 26496610, 29568061]; PDK4 (IntAct/BioGRID) [PMID 32707033]; PLEKHA4 (BioGRID) [PMID 31091453].
PYCR2 interacts with PMPCA (BioGRID) [PMID 32877691]; PMPCB (BioGRID) [PMID 32877691]; PRDX4 (BioGRID) [PMID 31536960]; PTPN11 (IntAct) [PMID 35384245]; PYCR1 (IntAct/BioGRID) [PMID 26186194, 26344197, 28514442, 31536960, 33961781]; PYCR3 (IntAct/BioGRID) [PMID 26186194, 28514442, 33961781]; RAC1 (IntAct/BioGRID) [PMID 31980649]; RAMP3 (BioGRID) [PMID 33961781]; RBM11 (BioGRID) [PMID 33961781]; RC3H1 (BioGRID) [PMID 23663784]; RC3H2 (BioGRID) [PMID 23663784]; RECQL4 (BioGRID) [PMID 29229926]; RELA (IntAct) [PMID 14743216]; RHOG (BioGRID) [PMID 31871319]; RMND1 (BioGRID) [PMID 32877691]; RNF8 (BioGRID) [PMID 35831895]; RPUSD3 (BioGRID) [PMID 32877691]; RPUSD4 (BioGRID) [PMID 32877691]; SCO1 (IntAct/BioGRID) [PMID 29568061]; SFXN1 (IntAct/BioGRID) [PMID 29568061]; SH2D3C (IntAct/BioGRID) [PMID 31980649]; SHC1 (IntAct/BioGRID) [PMID 31980649]; SIRT4 (IntAct) [PMID 25525879]; SKA1 (IntAct/BioGRID) [PMID 26186194, 28514442, 33961781]; SKA3 (IntAct/BioGRID) [PMID 26186194, 28514442, 33961781].
PYCR2 interacts with SKIL (BIND/IntAct/BioGRID/HPRD) [PMID 15231748]; SLC1A5 (BioGRID) [PMID 35271311]; SLIRP (BioGRID) [PMID 32877691]; SLX4 (BioGRID) [PMID 37071664]; SSBP1 (BioGRID) [PMID 32877691]; STIP1 (BioGRID) [PMID 33239621]; SURF1 (BioGRID) [PMID 32877691]; SYDE1 (IntAct/BioGRID) [PMID 32203420]; TACO1 (BioGRID) [PMID 32877691]; TAF1 (BIND) [PMID 12808131]; TBRG4 (BioGRID) [PMID 32877691]; TEFM (BioGRID) [PMID 32877691]; TERF2 (BioGRID) [PMID 20811636]; TFAM (BioGRID) [PMID 32877691]; TIPARP (BioGRID) [PMID 35439318]; TMEM70 (BioGRID) [PMID 32877691]; TNFRSF10A (IntAct/BioGRID) [PMID 30833792]; TNIP2 (BioGRID) [PMID 27609421]; TNS3 (IntAct/BioGRID) [PMID 27880917]; TRAP1 (BioGRID) [PMID 34079125]; TRIM14 (BioGRID) [PMID 29053956]; TRIM28 (BioGRID) [PMID 29955894]; TRIM67 (BioGRID) [PMID 36215168]; TRMT61B (IntAct/BioGRID) [PMID 29568061]; TRUB2 (BioGRID) [PMID 32877691].
PYCR2 interacts with TSFM (BioGRID) [PMID 32877691]; TUFM (BioGRID) [PMID 32877691]; UBE4B (BioGRID) [PMID 35669517]; VCAM1 (IntAct/BioGRID) [PMID 19738201]; VCP (BioGRID) [PMID 35271311, 35562734]; VWA8 (BioGRID) [PMID 32877691]; ZC3H18 (BioGRID) [PMID 29298432]; ZRANB1 (BioGRID) [PMID 35944360].